Organism: Homo sapiens
Source: Probes & Drugs

Targets (4):
- PTGER4 (prostaglandin E receptor 4): biochemical pActivity 5.11
- PTGFR (prostaglandin F receptor): biochemical pActivity 6.7
- PTGER1 (prostaglandin E receptor 1): biochemical pActivity 6.97
- PTGER3 (prostaglandin E receptor 3): biochemical pActivity 9.46

Compound: SULPROSTONE
